Organism: Macaca mulatta
Source: Gene Ontology annotations
Aspect: biological process
Evidence codes: IEA electronic annotation

Genes annotated directly (2):
- CAMK1 (calcium/calmodulin dependent protein kinase I): involved in, IEA
- RAPGEF3 (Rap guanine nucleotide exchange factor 3): involved in, IEA

Further genes annotated to more specific terms (10):
ADAM9, ADGRB1, CD53, DCSTAMP, EHD1, EHD2, MYOD1, SCGB3A1, TREM2, TYROBP

GO term: positive regulation of syncytium formation by plasma membrane fusion
Any process that increases the frequency, rate or extent of the formation of a syncytium, a mass of cytoplasm containing several nuclei enclosed within a single plasma membrane, by the fusion of the plasma membranes of two or more individual cells.
Identifier: GO:0060143
Parent terms: is a positive regulation of cellular component organization; is a regulation of syncytium formation by plasma membrane fusion
Regulates: positively regulates syncytium formation by cell-cell fusion
Child terms with annotated genes: positive regulation of macrophage fusion (4); positive regulation of myoblast fusion (6)
